Disease: von Willebrand Disease, Type 2N
Species: Homo sapiens
Database: DisGeNET, all sources
UMLS: C1282975
Class: Disease or Syndrome

Score 0.3 or more (1):
VWF

Score below 0.1, mostly text-mined (9):
COX8A F8 ACADVL ATP7B HADHA SERPINA1 TGM5 SCO2 OTOA
